Compounds and their targets, Probes & Drugs
Organism: Homo sapiens

PD179040: CYP19A1 (biochemical pActivity 5.55)
PD181669: CYP19A1 (biochemical pActivity 5.55)
PD181176: CYP19A1 (biochemical pActivity 5.55); CYP11B2 (biochemical pActivity 7.39)
PD181677: CYP19A1 (biochemical pActivity 5.56)
PD182167: CYP19A1 (biochemical pActivity 5.56); CYP11B2 (biochemical pActivity 8.3)
PD183012: CYP19A1 (biochemical pActivity 5.57); CYP11B1 (biochemical pActivity 5.57; cellular pActivity 6.15); CYP11B2 (biochemical pActivity 7.64; cellular pActivity 7.64)
PD182780: CYP19A1 (biochemical pActivity 5.57); NQO2 (biochemical pActivity 5.16)
PD180125: CYP19A1 (biochemical pActivity 5.63)
PD180893: CYP19A1 (biochemical pActivity 5.64)
PD181530: CYP19A1 (biochemical pActivity 5.68)
PD182513: CYP19A1 (biochemical pActivity 5.68)
NSC-356781: CYP19A1 (biochemical pActivity 5.68)
PD182225: CYP19A1 (biochemical pActivity 5.72)
PD178945: CYP19A1 (biochemical pActivity 5.74)
PD080765: CYP19A1 (biochemical pActivity 5.74); CYP11B1 (biochemical pActivity 5.6; cellular pActivity 6.25); CYP11B2 (biochemical pActivity 7.89; cellular pActivity 7.89)
PD181185: CYP19A1 (biochemical pActivity 5.74); CYP11B1 (biochemical pActivity 6.11); CYP11B2 (biochemical pActivity 7.68)
Arimistane: CYP19A1 (biochemical pActivity 5.75)
PD182136: CYP19A1 (biochemical pActivity 5.75)
PD180879: CYP19A1 (biochemical pActivity 5.75); CYP11B1 (biochemical pActivity 6.3; cellular pActivity 6.3); CYP11B2 (biochemical pActivity 8.3; cellular pActivity 8.3)
PD163862: CYP19A1 (biochemical pActivity 5.76)
PD180896: CYP19A1 (biochemical pActivity 5.77)
PD182018: CYP19A1 (biochemical pActivity 5.81); CYP11B1 (biochemical pActivity 5.96); CYP11B2 (biochemical pActivity 7.82)
PD180897: CYP19A1 (biochemical pActivity 5.82)
PD180771: CYP19A1 (biochemical pActivity 5.82); CYP11B1 (biochemical pActivity 5.67; cellular pActivity 5.67); CYP11B2 (biochemical pActivity 7.52; cellular pActivity 7.52)
NSC-131736: CYP19A1 (biochemical pActivity 5.85)
PD183021: CYP19A1 (biochemical pActivity 5.86); TBXAS1 (biochemical pActivity 5.27)
PD180898: CYP19A1 (biochemical pActivity 5.89)
PD182024: CYP19A1 (biochemical pActivity 5.89); CYP11B2 (biochemical pActivity 8.4)
PD184102: CYP19A1 (biochemical pActivity 5.92)
PD181673: CYP19A1 (biochemical pActivity 5.96)
PD183311: CYP19A1 (biochemical pActivity 5.96)
PD218227: CYP19A1 (biochemical pActivity 5.96)
PD180135: CYP19A1 (biochemical pActivity 6.01)
PD178782: CYP19A1 (biochemical pActivity 6.02)
PD182609: CYP19A1 (biochemical pActivity 6.02); CYP11B1 (cellular pActivity 7.59); CYP11B2 (cellular pActivity 7.39)
PD181086: CYP19A1 (biochemical pActivity 6.05); NQO2 (biochemical pActivity 6.55)
PD180990: CYP19A1 (biochemical pActivity 6.09); CYP11B1 (biochemical pActivity 6.67; cellular pActivity 6.46); CYP11B2 (biochemical pActivity 8.7; cellular pActivity 8.69)
PD182471: CYP19A1 (biochemical pActivity 6.1)
PD182019: CYP19A1 (biochemical pActivity 6.1); CYP11B2 (biochemical pActivity 7.54); CYP11B1 (biochemical pActivity 7.47)
PD180504: CYP19A1 (biochemical pActivity 6.11)
